microRNA: hsa-miR-204
Species: Homo sapiens
Database: miRecords validated targets

Validated targets (19):
- CDH11 (cadherin 11): PMID 20369013
- SPARC (secreted protein acidic and cysteine rich): PMID 20369013
- SPDEF (SAM pointed domain containing ETS transcription factor): PMID 18922924
- BMP1 (bone morphogenetic protein 1): PMID 20369013
- FBN2 (fibrillin 2): PMID 20369013
- AURKB (aurora kinase B): PMID 20369013
- EFNB1 (ephrin B1): PMID 20369013
- ITGB4 (integrin subunit beta 4): PMID 20369013
- ATP2B1 (ATPase plasma membrane Ca2+ transporting 1): PMID 20369013
- CTSC (cathepsin C): PMID 20369013
- SOX4 (SRY-box transcription factor 4): PMID 20369013
- SHC1 (SHC adaptor protein 1): PMID 20369013
- CDC25B (cell division cycle 25B): PMID 20369013
- ERF (ETS2 repressor factor): PMID 20369013
- ARPC1B (actin related protein 2/3 complex subunit 1B): PMID 20369013
- HMGA2 (high mobility group AT-hook 2): PMID 20369013
- HOXB7 (homeobox B7): PMID 20369013
- MMP9 (matrix metallopeptidase 9): PMID 20369013
- MMP3 (matrix metallopeptidase 3): PMID 20369013
